Gene list: abnormal t cell receptor v(d)j recombination
Species: Mus musculus (genes given as human orthologs)
Database: Harmonizome dataset MPO Gene-Phenotype Associations
Description: any anomaly in the process by which T cell receptor V, D, and J, or V and J gene segments, depending on the specific locus, are recombined within a single locus (Mammalian Phenotype Ontology, MP_0008754)
Link: http://www.informatics.jax.org/searches/Phat.cgi?id=MP:0008754
Set type: phenotype
Association: gene-phenotype associations from phenotyping studies of knockout mice
Measurement: association by various assays depending on phenotype

Genes (12):
- BCL11B (BCL11 transcription factor B)
- MYC (MYC proto-oncogene, bHLH transcription factor)
- PRKDC (protein kinase, DNA-activated, catalytic subunit)
- RNF168 (ring finger protein 168)
- NHEJ1 (non-homologous end joining factor 1)
- PSMB11 (proteasome subunit beta 11)
- CADM1 (cell adhesion molecule 1)
- RAG1 (recombination activating 1)
- DCLRE1C (DNA cross-link repair 1C)
- RAG2 (recombination activating 2)
- LIG4 (DNA ligase 4)
- LAT (linker for activation of T cells)
